Organism: Mus musculus
Source: Mouse Genome Informatics, Mammalian Phenotype annotations of single-gene genotypes
Further genes annotated only to more specific terms: 718

Genes whose perturbation gives this phenotype (175):
- Abcd1: Abcd1<tm1Kan>/Abcd1<tm1Kan> PMID:9418970; Abcd1<tm1Kan>/Y PMID:9418970
- Abl2: Abl2<tm1Ajk>/Abl2<tm1Ajk> PMID:9883720
- Acbd5: Acbd5<tm1a(EUCOMM)Wtsi>/Acbd5<tm1a(EUCOMM)Wtsi> PMID:33244184
- Acd: Acd<acd>/Acd<acd>
- Acox1: Acox1<lampe1>/Acox1<lampe1> PMID:21760938
- Adcyap1: Adcyap1<tm1Aba>/Adcyap1<tm1Aba> PMID:11687615
- Agtpbp1: Agtpbp1<pcd-6J>/Agtpbp1<+>
- Aire: Aire<tm1Pltn>/Aire<+> PMID:11854172; Aire<tm1Mmat>/Aire<tm1Mmat> PMID:15699112
- Akap13: Akap13<tm1Segj>/Akap13<+> PMID:20139090
- Ano5: Ano5<em2Huyi>/Ano5<em2Huyi> PMID:34841576
- Aprt: Aprt<tm1Jat>/Aprt<tm1Jat> PMID:8643571; Aprt<tm1Dwm>/Aprt<tm1Dwm> PMID:8864750; Aprt<tm1Vri>/Aprt<tm1Vri> PMID:9776749
- Aqp2: Aqp2<cph>/Aqp2<cph> PMID:16641094
- Ar: Ar<tm3.1(AR)Ska>/Y PMID:21383160
- Arb2a: Arb2a<Tg(Tyr)TpNpin>/Arb2a<Tg(Tyr)TpNpin> PMID:29311329
- Arhgap1 (Rho GTPase activating protein 1): Arhgap1<tm1Yizh>/Arhgap1<tm1Yizh> PMID:17227869
- Arsb: Arsb<m1J>/Arsb<m1J>
- Atxn2: Atxn2<tm1.1Aub>/Atxn2<tm1.1Aub> PMID:18250099
- Axd: Axd/Axd<+> PMID:2218945
- B3gnt5: B3gnt5<tm1Big>/B3gnt5<+> PMID:21087515; B3gnt5<tm2.1Big>/B3gnt5<+> PMID:21087515
- baln4: baln4/baln4
- Bckdk: Bckdk<Gt(VICT48)710Lex>/Bckdk<Gt(VICT48)710Lex> PMID:16875466
- Brip1: Brip1<Gt(RRI409)Byg>/Brip1<Gt(RRI409)Byg> PMID:26637282
- Cacna1a: Cacna1a<tg>/Cacna1a<tg> PMID:13950100
- Cacna2d2: Cacna2d2<du-td>/Cacna2d2<du-td>
- Cacnb4: Cacnb4<lh>/Cacnb4<lh>
- Cav1 (caveolin 1, caveolae protein): Cav1<tm1Mls>/Cav1<tm1Mls> PMID:18849439
- Cdc14b: Cdc14b<tm1.2Pzg>/Cdc14b<tm1.2Pzg> PMID:21262768
- Cdk5rap2: Cdk5rap2<an>/Cdk5rap2<an> PMID:4596202
- Celsr1 (cadherin, EGF LAG seven-pass G-type receptor 1): Celsr1<ctb-2J>/Celsr1<ctb-2J>; Celsr1<ctb>/Celsr1<ctb>
- Cfb: Cfb<tm1Hrc>/Cfb<tm1Hrc> PMID:9238044
- Chd7: Chd7<Coa1>/Chd7<+> PMID:22658483
- Chrna7: Chrna7<tm1Bay>/Chrna7<tm1Bay> PMID:9364063
- cl: cl/cl
- Clcn1: Clcn1<adr-mto>/Clcn1<adr-mto> PMID:7097320
- Clcn3: Clcn3<tm1Lamb>/Clcn3<tm1Lamb> PMID:12470859
- Cntnap1: Cntnap1<shm>/Cntnap1<shm> PMID:6036114
- Col4a1: Col4a1<deltaex40>/Col4a1<+> PMID:15905400
- Cpe: Cpe<tm1Yplo>/Cpe<tm1Yplo> PMID:15358678
- Csf1 (colony stimulating factor 1 (macrophage)): Csf1<op>/Csf1<op> PMID:1262696
- Csf2: Csf2<tm1Ard>/Csf2<tm1Ard> PMID:9915988
- Cux1 (cut-like homeobox 1): Cux1<tm1Ejn>/Cux1<tm1Ejn> PMID:15143175
- Cyp2c70 (cytochrome P450, family 2, subfamily c, polypeptide 70): Cyp2c70<em1Utr>/Cyp2c70<em1Utr> PMID:31645370
- Ddr2: Ddr2<tm1.1(cre/Esr1*)Rcow>/Ddr2<tm1.1(cre/Esr1*)Rcow> PMID:24993042
- Dio3: Dio3<tm1Stg>/Dio3<tm1Stg> PMID:16410833
- Dmd: Dmd<mdx-3Cv>/Dmd<mdx-3Cv> PMID:8099842; Dmd<mdx-3Cv>/Y PMID:8099842
- Dnah11: Dnah11<iv>/Dnah11<iv> PMID:2612382
- Dpmy: Dpmy/Dpmy<+>
- Drd2: Drd2<tm1Ebo>/Drd2<tm1Ebo> PMID:7566118
- E2f4: E2f4<tm1Jrn>/E2f4<tm1Jrn> PMID:10983977
- Edaradd: Edaradd<cr-3J>/Edaradd<cr-3J>; Edaradd<cr>/Edaradd<cr> PMID:896803
- Efemp1 (epidermal growth factor-containing fibulin-like extracellular matrix protein 1): Efemp1<tm2Lmar>/Efemp1<tm2Lmar> PMID:17872905
- En2: En2<tm5.1Alj>/En2<tm5.1Alj> PMID:17537797
- Fancc: Fancc<tm1Mab>/Fancc<tm1Mab> PMID:8630504
- Fbn2: Fbn2<timon>/Fbn2<timon> PMID:29208648
- Fech: Fech<m1Pas>/Fech<m1Pas> PMID:1939658
- Fign: Fign<fi>/Fign<fi>
- Fk: Fk/Fk<+> PMID:5749972
- Gabre (gamma-aminobutyric acid (GABA) A receptor, subunit epsilon): Gabre<tm1Cya>/Gabre<tm1Cya> PMID:29115488
- Gata6: Gata6<tm1Hadj>/Gata6<+> PMID:26498761
- Gh: Gh<Sma1>/Gh<Sma1> PMID:14726450; Gh<Sma1>/Gh<+> PMID:14726450
- Glb1: Glb1<tm1Jmat>/Glb1<tm1Jmat> PMID:9337086
- Gnaz: Gnaz<tm1Iah>/Gnaz<tm1Iah> PMID:10869496
- Gpd2: Gpd2<tm1Lbr>/Gpd2<tm1Lbr> PMID:12093799
- Grm1: Grm1<tm1Stl>/Grm1<tm1Stl> PMID:7954802
- Gt(ROSA)26Sor: Gt(ROSA)26Sor<tm3(CAG-EGFP/Dsred2)Luo>/Gt(ROSA)26Sor<tm3(CAG-EGFP/Dsred2)Luo>
- H2-Ab1 (histocompatibility 2, class II antigen A, beta 1): H2-Ab1<b-tm1Doi>/H2-Ab1<b-tm1Doi> PMID:1909605
- Hcst: Hcst<tm1.1Cln>/Hcst<tm1.1Cln> PMID:15878887
- Hdac2: Hdac2<tm1.2Rdp>/Hdac2<tm1.2Rdp> PMID:19424149
- Helq: Helq<Gt(RRF112)Byg>/Helq<Gt(RRF112)Byg> PMID:24005329
- Hmmr: Hmmr<tm1Baa>/Hmmr<tm1Baa> PMID:14534534
- htd: htd/htd
- Htr2b: Htr2b<tm1Lum>/Htr2b<tm1Lum> PMID:10944220
- hug: hug/hug
- Il1rn: Il1rn<tm1Dih>/Il1rn<tm1Dih> PMID:10749768
- Immp2l: Immp2l<Tg(Tyr)979Ove>/Immp2l<Tg(Tyr)979Ove> PMID:18094351
- jg: jg/jg
- Jsr: Jsr/Jsr PMID:10051313
- Kat6a: Kat6a<tm1Avo>/Kat6a<+> PMID:16651658
- Kit: Kit<W-v>/Kit<W-v> PMID:16577810; Kit<tm2Bsm>/Kit<+> PMID:12754375; Kit<W-39J>/Kit<W-39J> PMID:7274658; 1 more
- Kitl (kit ligand): Kitl<Sl-Clo>/Kitl<Sl-Clo>
- Knstrn: Knstrn<tm1d(KOMP)Wtsi>/Knstrn<tm1d(KOMP)Wtsi> PMID:26667018
- Ky: Ky<ky>/Ky<ky> PMID:4123573
- Large1: Large1<myd>/Large1<myd> PMID:939913
- Lats1 (large tumor suppressor): Lats1<tm1Tx>/Lats1<tm1Tx> PMID:9988269
- Lfng: Lfng<m1Btlr>/Lfng<m1Btlr>
- Lig4: Lig4<tm2.1Fwa>/Lig4<tm2.1Fwa> PMID:20133615
- Lin28a: Lin28a<tm1.1Gqda>/Lin28a<tm1.1Gqda> PMID:23378032
- Lmtk3: Lmtk3<tm1Tya>/Lmtk3<tm1Tya> PMID:24760852
- Lrp4: Lrp4<mdig-3J>/Lrp4<mdig-3J>
- Maf1: Maf1<tm1.1Lnh>/Maf1<tm1.1Lnh> PMID:25934505
- Map1b: Map1b<tm1Prop>/Map1b<tm1Prop> PMID:11121433
- Mapk8ip2: Mapk8ip2<tm1.1Gol>/Mapk8ip2<tm1.1Gol> PMID:21048139
- Mc4r (melanocortin 4 receptor): Mc4r<tm1Dhu>/Mc4r<tm1Dhu> PMID:15596147
- Mcoln3: Mcoln3<Va>/Mcoln3<+>; Mcoln3<Va>/Mcoln3<Va>; Mcoln3<Va>/Mcoln3<Va-J> PMID:4557539
- Mecom (MDS1 and EVI1 complex locus): Mecom<tm1Aspe>/Mecom<tm1Aspe> PMID:24316420
- Mettl4: Mettl4<em1Dfel>/Mettl4<em1Dfel> PMID:30982744
- Mex3b (mex3 RNA binding family member B): Mex3b<tm1.2Mbld>/Mex3b<tm1.2Mbld> PMID:24803656
- Mitf: Mitf<Mi-wh>/Mitf<Mi-wh> PMID:4392283
- Mmp9 (matrix metallopeptidase 9): Mmp9<tm1Arnd>/Mmp9<tm1Arnd> PMID:10974013
- Myo6: Myo6<sv>/Myo6<sv> PMID:7493015
- Nat1: Nat1<Rgsc1523>/Nat1<Rgsc1523> PMID:18373979
- Ncald (neurocalcin delta): Ncald<tm1.1(KOMP)Vlcg>/Ncald<tm1.1(KOMP)Vlcg> PMID:30853885
- Nfkb2: Nfkb2<Lym1>/Nfkb2<Lym1> PMID:18025196
- Nherf1: Nherf1<tm1Ssl>/Nherf1<tm1Ssl> PMID:12169661
- Nil: Nil/Nil<+> PMID:5365943
- Nkd1: Nkd1<tm1Kwha>/Nkd1<tm1Kwha> PMID:17438140
- Nkx1-1: Nkx1-1<tm1Tlu>/Nkx1-1<tm1Tlu> PMID:14645517
- Nlrp3: Nlrp3<tm1Wstr>/Nlrp3<+> PMID:19501001
- Npc1: Npc1<nmf164>/Npc1<nmf164>
- Npepps: Npepps<tm1Klr>/Npepps<tm1Klr> PMID:18209067
- Npr2: Npr2<cn>/Npr2<cn> PMID:5713631; Npr2<cn-3J>/Npr2<cn-3J>
- Npr3: Npr3<tm1Unc>/Npr3<tm1Unc> PMID:10377427
- nr (nervous): nr/nr
- Nrp2: Nrp2<tm1.2Mom>/Nrp2<tm1.2Mom> PMID:12019322
- Otog (otogelin): Otog<twt>/Otog<twt> PMID:11178734
- Otx2: Otx2<tm2Asim>/Otx2<tm2Asim> PMID:11532921
- Pacsin1: Pacsin1<tm1.1Bqu>/Pacsin1<tm1.1Bqu> PMID:21926968
- Pcsk1: Pcsk1<N222D>/Pcsk1<N222D> PMID:16644867
- Pex7: Pex7<tm1Nbra>/Pex7<tm1Nbra> PMID:20060764
- Pitx3: Pitx3<ak>/Pitx3<ak> PMID:4970465
- ple: ple/ple PMID:2744761
- Pole4 (polymerase (DNA-directed), epsilon 4 (p12 subunit)): Pole4<tm1(KOMP)Vlcg>/Pole4<tm1(KOMP)Vlcg> PMID:29754823
- Polr3h: Polr3h<em2Cfe>/Polr3h<em2Cfe> PMID:30830215
- Pou4f3 (POU domain, class 4, transcription factor 3): Pou4f3<tm1Xia>/Pou4f3<tm1Xia> PMID:9256502
- Ppard (peroxisome proliferator activator receptor delta): Ppard<tm1Dsvg>/Ppard<tm1Dsvg> PMID:16581799
- Pparg: Pparg<tm2(tTA)Yba>/Pparg<+> PMID:17921248
- Prkra: Prkra<lear>/Prkra<lear> PMID:26234751; Prkra<lear-2J>/Prkra<lear-2J> PMID:26234751
- Pttg1 (pituitary tumor-transforming gene 1): Pttg1<tm1.2Kna>/Pttg1<tm1.2Kna> PMID:16533945
- Rabggta: Rabggta<gm>/Rabggta<gm>
- Rcan1: Rcan1<tm1Jmol>/Rcan1<tm1Jmol> PMID:16648267
- Relb: Relb<tm1Brv>/Relb<tm1Brv> PMID:7834753
- Rhobtb3: Rhobtb3<tm1a(KOMP)Wtsi>/Rhobtb3<tm1a(KOMP)Wtsi> PMID:24652767
- Rif1: Rif1<Gt(A045A01)Wrst>/Rif1<Gt(A045A01)Wrst> PMID:19948482
- Rpl38 (ribosomal protein L38): Rpl38<Ts>/Rpl38<+> PMID:14779008
- Rxfp1: Rxfp1<tm1Jgo>/Rxfp1<tm1Jgo> PMID:14701741
- sc: sc/sc
- Scn1a: Scn1a<tm1Wac>/Scn1a<+> PMID:16921370
- Scyl1: Scyl1<mdf>/Scyl1<mdf>
- Sf3b1: Sf3b1<tm1Hko>/Sf3b1<+> PMID:25481243
- Sgta: Sgta<tm1.1Drmcr>/Sgta<tm1.1Drmcr> PMID:27358191
- Sh2b1 (SH2B adaptor protein 1): Sh2b1<tm1Lr>/Sh2b1<tm1Lr> PMID:15314154
- Shank1: Shank1<tm1Shng>/Shank1<tm1Shng> PMID:18272690
- Slc34a1: Slc34a1<tm1Hten>/Slc34a1<tm1Hten> PMID:9560283
- Slc6a5: Slc6a5<trsl>/Slc6a5<trsl>
- Smad1 (SMAD family member 1): Smad1<tm2Sor>/Smad1<tm2Sor> PMID:15198985
- Smad5: Smad5<tm1Zuk>/Smad5<+> PMID:11404080
- Smpd3: Smpd3<fro>/Smpd3<fro> PMID:8456819
- spc: spc/spc PMID:16028229
- Sppl3: Sppl3<Gt(OST279815)Lex>/Sppl3<Gt(OST279815)Lex> PMID:20562862
- sps: sps/sps
- Stk39: Stk39<tm1Dlp>/Stk39<tm1Dlp> PMID:19307180
- Stub1: Stub1<tm1Cpat>/Stub1<tm1Cpat> PMID:24113144
- Surf1: Surf1<tm1Zev>/Surf1<tm1Zev> PMID:12566387
- t (t-complex): t<AE5>/t<AE5> PMID:1003081
- tb: tb/tb
- Tbx15: Tbx15<tm1Akis>/Tbx15<tm1Akis> PMID:15652702
- Tert (telomerase reverse transcriptase): Tert<tm1Rdp>/Tert<tm1Rdp> PMID:16651430
- Thbs1: Thbs1<tm1Hyn>/Thbs1<tm1Hyn> PMID:9486968
- Thra: Thra<tm1Brnt>/Thra<+> PMID:12869545; Thra<tm1Syc>/Thra<+> PMID:11734632
- Tim: Tim<T(4;17)3Lws>/Tim<+> PMID:2320026
- Tinf2: Tinf2<tm2.2Tdl>/Tinf2<+> PMID:24449270
- Tk1 (thymidine kinase 1): Tk1<tm1Vnd>/Tk1<tm1Vnd> PMID:12559842
- Tkt: Tkt<tm1Jpi>/Tkt<+> PMID:12167708
- Tmub1: Tmub1<tm1(KOMP)Vlcg>/Tmub1<tm1(KOMP)Vlcg> PMID:31867855
- Tnfsf11: Tnfsf11<gum>/Tnfsf11<gum> PMID:26234751
- Tns2: Tns2<nph>/Tns2<nph> PMID:2806394
- Trim32: Trim32<Gt(BGA355)Byg>/Trim32<Gt(BGA355)Byg> PMID:19155210
- Trp73: Trp73<tm1(cre)Agof>/Trp73<tm1(cre)Agof> PMID:19805388
- Tshr: Tshr<tm1Rmar>/Tshr<tm1Rmar> PMID:12432094
- Tubb2b: Tubb2b<brdp>/Tubb2b<+> PMID:23727838
- Tyrobp: Tyrobp<tm1.1Viv>/Tyrobp<tm1.1Viv> PMID:15878887
- Ube3b: Ube3b<Gt(RRJ142)Byg>/Ube3b<Gt(RRJ142)Byg> PMID:23200864
- Vegfa: Vegfa<tm4Pec>/Vegfa<tm4Pec> PMID:11827992
- Wdr62: Wdr62<Gt(AF0003)Wtsi>/Wdr62<Gt(AF0003)Wtsi> PMID:24875059
- Zic3: Zic3<Bn>/Zic3<Bn> PMID:10861288

Phenotype: reduced fertility
diminished physiological ability to produce live offspring
Identifier: MP:0001921
Synonyms: decreased fecundity; hypofertile; semi-sterile; semisterile; subfertile; subfertility
Parent terms: is a abnormal fertility/fecundity
Child terms with annotated genes: reduced male fertility (361); reduced female fertility (317); decreased litter size (400)
